ZNF814 (zinc finger protein 814)
Homo sapiens, ChEA3 tissue library, cervix

Content: genes co-expressed with the factor in samples of this tissue

Co-expressed genes (300):
C12orf76, TOGARAM2, POLR2J3, ACOT11, SLC35E3, ERVW-1, APOL4, VPS53, CLN5, FGF13, ZNF445, KCNB1, KLRD1, CYB5R5, AKR1B15, INO80C, WTIP, UNC80, ALG11, ERVFRD-1, GADL1, ZC3H11D, WHAMMP3, PCSK7, RP11-10O17.1,
RP11-646I6.3, SRGAP1, INTU, ZNF562, NRDE2, TIGD1, CCDC122, ZNF791, SPRYD4, TCF7, GOLGA8R, AACS, TMEM192, ZNF557, CFAP69, ZNF544, CEP68, FAM228B, MTRFR, RPS6KA5, CYB5R4, ZNF7, TMEM212, SLC27A1, CCDC144A,
STK33, AGO3, ANKLE2, KIR3DX1, PSMD10P1, MTO1, SFXN2, MAB21L3, MRNIP, SCAND2P, ZNF26, ZNF549, LTO1, AFG2A, ZNF471, ZNF426, ACSM2A, B4GALNT2, TMEM236, ZNF431, C2CD3, MAPKAPK5, RRP8, AVL9, ZNF774,
CFLAR, PCDHA4, PHYKPL, SECISBP2, KCNV1, ADAM32, ATXN3, RP11-286N22.8, SHC4, TTC34, A1BG, KCNK6, NOPCHAP1, TRAPPC3L, RP11-307A17.2, TMEM120B, ZSCAN25, INPP5B, ZNF37BP, MMS22L, RPS16P5, P2RX5-TAX1BP3, TEX9, GPATCH2L, TRMT10B,
HYKK, EFHC1, PANK2, WHAMMP2, CEP43, FBXL20, SMAD2, POLR2J2, DCAF13P2, HSD17B2, CCDC125, GGCX, RPL7AP6, ARHGAP11B, SLC16A4, TMC2, CHP2, CYP3A5, RPAP2, HTRA4, SZT2, F2RL3, FARP1, OLA1P3, TMEM182,
KIAA2012, TANC2, C15orf40, FRK, RPP14, POU5F2, UBE2V2P4, ZNF789, RABL2A, RP11-124L9.2, URB1, KLB, CCDC169, RP11-484L7.2, GSTO2, ADAMTSL3, KIAA0825, ZNF382, COG8, OPRD1, CAPS2, SCAI, MDM4, AP4S1, MED9,
ATP10B, MCF2L2, STKLD1, PAAF1, KIAA1328, FAM86B3P, RP11-829H16.5, SPDYE16, RP1-261D10.1, NEGR1, ZSCAN30, OPHN1, RP11-109P14.8, HELB, NXNL2, ZNF891, RP11-397P13.6, PDE12, METTL21A, DPY19L2P2, AMT, ZNF788P, ABCC6, CTD-2311M21.2, AL023806.1,
MIPOL1, HINFP, FAM47E, CENATAC, RP11-295B17.6, CHRNA7, WASH5P, TSPAN31, PEX26, RP11-172F4.2, HYPK, BORCS8, USP49, LINC02210, RPAIN, IGFL4, SLC25A16, FAM241A, SULT1B1, PPARGC1B, RP11-386I23.1, TPH2, CBFA2T2, RP11-749H20.3, SFXN5,
RPL31P52, SLC6A20, NFX1, LHFPL5, RDH16, MED17, CSPG4P12, RABL2B, NPAP1, AAK1, EYS, RBM28, KCNJ14, AC010522.1, RP11-9J18.1, NOL9, TRMT44, GLB1L3, SPATA6L, CFAP221, GALR1, EPB41L4A, PATE4, MCF2L, ZNF780A,
DNASE1, ANKRD20A19P, PARP8, VPS13B, RP11-632K20.7, PDE10A, YAF2, CYP46A1, MED28, TRNT1, PHKG1, ZBTB8A, ZNF519, ZNF655, RP11-180P8.4, SFT2D2, ANKLE1, METTL22, DELEC1, BLOC1S6, ZNF415P1, ORC4, ZNF493, RP11-644F5.10, RP11-124L9.1,
RGPD5, SRGAP2, RGMA, GSTZ1, ATG7, SFRP5, RILPL1, ZNF587B, SCUBE3, LRP2BP, OGG1, ABI2, KPNA5, ASTN2, KSR1, MCTP2, STAG3L3, FAM227A, CNKSR3, GPR155, RPL7L1P3, SLA2, MYLK3, SLC1A6, NANOGP1,
HSPA8P3, TTC7B, ASH1L, RILPL2, ZNF587P1, SCLY, ZNF619, MAP3K12, GK5, SPEF2, CDKL5, PSMD9, FCRL5, FBXO15, CLK3, FSIP2, TRIM41, PCF11, PGPEP1, EFCAB3, TTC28, HNRNPA3P9, MYRF, TIMM23B, RP11-453N18.1
